# domed cranium

Organism: Mus musculus (genes given as human orthologs)
Source: Harmonizome dataset MPO Gene-Phenotype Associations
Set type: phenotype
Association: gene-phenotype associations from phenotyping studies of knockout mice
Measurement: association by various assays depending on phenotype

increased curvature to the hemispherical shape of the upper cranial case (Mammalian Phenotype Ontology, MP_0000440)

Genes (65):
LLGL1, RYR1, CSF1, TYRP1, LTBP3, CTNNB1, HSPG2, ITGB1BP1, PTPN9, GTF2IRD1, NPR3, COL2A1, NAPA, MKS1, TP73, PFAS, PAPSS2, ERF, ARL6, CHST11, TCOF1, FKRP, PTH1R, RND3, PSIP1,
MIR140, DNAH5, DSCAM, EDA, FGFR2, DNAAF4, SLX4, TNFRSF11A, HDAC4, MYH10, MBOAT7, NME5, ANKRD11, ATXN1L, FGFRL1, SH3PXD2B, NFIX, PTCH1, HTT, DLG1, FGFR3, MMP14, NME7, PHEX, DPCD,
PTHLH, NEK1, CCN2, STK36, COL27A1, PKD1, TRIP11, FOS, IHH, PYGO2, TP53BP2, NPR2, CDON, CSF1R, HYDIN

Link: http://www.informatics.jax.org/searches/Phat.cgi?id=MP:0000440
